Organism: Drosophila melanogaster
Source: GTRD 18.06
Method: at least one ChIP-seq meta-cluster of the factor in the promoter, -1000 to +100 bp from the transcription start site

Bound genes (1160):
14-3-3zeta AANATL7 aay Ac78C Acat1 Acbp1 Acn Acsf2 Act5C Adck1 Adh Adhr Adk2 Aef1 AGO1 alc Alg3 Alh alien alpha-Catr alphaCOP alphaTub84B Als2 amon Amun
aop AP-1sigma AP-2alpha APP-BP1 Aptx Arglu1 Arl1 Arp3 Art3 aru Asator AsnS ASPP asRNA:CR43257 asRNA:CR43470 asRNA:CR44429 asRNA:CR44512 asRNA:CR44892 asRNA:CR45281 asRNA:CR45804 asRNA:CR45827 asRNA:CR45908 asRNA:CR45928 asRNA:CR45999 asRNA:CR46104
Atat Atet Atf3 Atg17 Atg18a ATPsynbeta aurA ave Axs ball barc bbg BBIP1 bbx bcd Bem46 ben betaggt-I betaTub56D Bgb bgcn bic bigmax blw Boot
bowl brat Brf brm brwl BtbVII Btk Bub3 Bulli bun bves cact Cad96Cb CAH3 caly cana CAP Cap-D2 CBP cbt CCHa1-R CCT8 Ccz1 Cdc16 Cdk12
CDK2AP1 Cdk4 CenG1A CG10098 CG10147 CG10165 CG10214 CG10237 CG10274 CG10286 CG10338 CG10366 CG10375 CG10383 CG10413 CG10467 CG10479 CG10555 CG10600 CG10602 CG10628 CG10747 CG10802 CG10804 CG10898
CG10947 CG10984 CG1105 CG11050 CG11076 CG11089 CG11151 CG11180 CG11247 CG11248 CG11263 CG11309 CG11357 CG1142 CG11723 CG11779 CG11839 CG11857 CG11964 CG11975 CG12194 CG12299 CG12316 CG12643 CG1275
CG12851 CG12929 CG12935 CG13016 CG13018 CG13097 CG13101 CG13390 CG13501 CG13531 CG1354 CG13585 CG13631 CG13850 CG13887 CG13896 CG13901 CG13919 CG13921 CG13933 CG13994 CG14100 CG14352 CG14434 CG14610
CG14636 CG14650 CG14671 CG14710 CG14762 CG14882 CG14965 CG14968 CG15111 CG15117 CG15118 CG15120 CG15237 CG15387 CG15390 CG1602 CG1607 CG1620 CG1635 CG1662 CG1677 CG16787 CG17129 CG17260 CG17271
CG17294 CG17574 CG17646 CG17726 CG1774 CG17778 CG17834 CG1785 CG17896 CG1792 CG17982 CG18135 CG1827 CG18428 CG18549 CG18622 CG18661 CG18809 CG1888 CG1907 CG1943 CG1965 CG2004 CG2059 CG2211
CG2246 CG2258 CG2608 CG2656 CG2790 CG2816 CG2921 CG2924 CG2930 CG2961 CG2993 CG30010 CG3009 CG3032 CG30349 CG30373 CG30427 CG3085 CG3104 CG31145 CG31174 CG31224 CG31381 CG31431 CG3163
CG31638 CG31789 CG31808 CG31855 CG31886 CG31957 CG32022 CG32075 CG32115 CG32176 CG32243 CG32276 CG32448 CG3253 CG32767 CG3281 CG32856 CG33116 CG33155 CG33169 CG33170 CG33229 CG33331 CG33332 CG3337
CG3358 CG33695 CG33792 CG33932 CG34038 CG34126 CG34140 CG34213 CG34228 CG34231 CG3437 CG3552 CG3587 CG3588 CG3609 CG3638 CG3698 CG3744 CG3760 CG3788 CG3792 CG3857 CG3902 CG4042 CG4049
CG42260 CG42353 CG42360 CG42361 CG42379 CG42380 CG42381 CG42671 CG42699 CG42724 CG42837 CG4297 CG43293 CG43295 CG43658 CG43736 CG44286 CG4440 CG4496 CG4497 CG45064 CG45065 CG45101 CG4511 CG4572
CG4586 CG4593 CG4619 CG4686 CG4707 CG4743 CG4766 CG4820 CG4829 CG4860 CG4887 CG4927 CG5013 CG5068 CG5096 CG5098 CG5112 CG5114 CG5131 CG5180 CG5254 CG5281 CG5335 CG5439 CG5515
CG5611 CG5674 CG5757 CG5953 CG6225 CG6415 CG6511 CG6550 CG6567 CG6833 CG6966 CG7006 CG7029 CG7071 CG7099 CG7183 CG7379 CG7394 CG7453 CG7556 CG7601 CG7627 CG7632 CG7639 CG7656
CG7668 CG7694 CG7737 CG7744 CG7789 CG7841 CG7849 CG7943 CG7950 CG7988 CG7992 CG8034 CG8036 CG8067 CG8079 CG8132 CG8135 CG8187 CG8188 CG8306 CG8320 CG8353 CG8360 CG8372 CG8389
CG8419 CG8490 CG8765 CG8788 CG8892 CG9003 CG9004 CG9147 CG9184 CG9338 CG9356 CG9399 CG9471 CG9498 CG9662 CG9743 CG9921 CG9922 CG9981 Charon chas chb Chd1 CHES-1-like chif
CHMP2B chn Chro CIA30 Ciao1 cindr CkIalpha cm cmet Cnep1r2 CngA Cnx99A cold conv Coq4 corolla COX5A COX6B cpo CR15345 crp Csl4 CstF64 Ctf4 Ctl2
Ctr9 cu Cyfip Cyp6u1 D19B Dap160 Daxx Dci deltaCOP Dg Dh31-R Dic1 didum dikar DIP2 Dlc90F dlp dnc Doa Dp Dp1 dpa DPCoAC Dph1 Dph4
Dpit47 Dpp10 dpr14 Drat dre4 Dref drn ds dsd Dsp1 DUBAI dup Dus2 Dus3 Dys E(var)3-9 E(z) E23 ebi ed eEF1gamma eIF1 eIF2A eIF2Bbeta eIF3c
eIF3h eIF4EHP eIF6 Eip75B elav elm EloA EloB Elp5 Elp6 Elys EMC6 Ent2 Ercc1 eRF1 ERR Etfb Exd2 FAM21 Fancm FBgn0026370 FBgn0028336 FBgn0033356 FBgn0035416 FBgn0036999
FBgn0037010 FBgn0037636 FBgn0051713 FBgn0053199 FBgn0086031 FBgn0259700 FBgn0259704 FBgn0259705 FBgn0260441 FBgn0263039 Fbw5 Fbxl4 Fem-1 Fer1HCH Fer2LCH Fhos Fib Fkbp14 Fkbp39 fkh fliI fok for FoxK fray
frc frj fs(1)h fsd Fsn Fur1 fws fzr Galk Gapdh2 Gart GatA Gbeta76C Gbs-70E gce Gcn5 GCS2beta GIIIspla2 Girdin gish GlcT glo Glo1 GluProRS Glut4EF
Gmd Gmppa Gnpat goe Gorab Gpat4 Gprk2 gro grsm Gs2 GstE13 gw Hacl Hakai Hat1 Helz Hem HemK2 HERC2 Herp Hex-A Hexo2 hid His2Av Hmbs
HmgD HmgZ Hmt4-20 Hmu how Hpf1 hpo hppy HPS1 Hr96 Hrd3 Hs2st Hsc70-4 Hsp27 Hsp83 HSPC300 htk Ide Idh3b Idh3g IKKbeta IleRS Ilk imd Ing5
Ino80 InR IntS11 IntS6 IntS9 Inx7 IP3K1 Ip6k Ipk2 Ir60e Irbp18 Ire1 jar jigr1 JMJD6 Jupiter Jwa Kah Kank Karl Karybeta3 Keap1 Klc Klp10A krz
l(1)G0320 l(2)gd1 l(2)k01209 l(2)k09848 l(3)05822 l(3)L1231 l(3)psg2 lace Lamtor3 larp Larp7 Lectin-galC1 LeuRS-m levy Lipt1 Lipt2 Lk6 lncRNA:CR30055 lncRNA:CR31044 lncRNA:CR31840 lncRNA:CR32660 lncRNA:CR33218 lncRNA:CR33963 lncRNA:CR34335 lncRNA:CR42657
lncRNA:CR42794 lncRNA:CR42862 lncRNA:CR43126 lncRNA:CR43130 lncRNA:CR43144 lncRNA:CR43287 lncRNA:CR43301 lncRNA:CR43399 lncRNA:CR43626 lncRNA:CR43704 lncRNA:CR43883 lncRNA:CR43963 lncRNA:CR44149 lncRNA:CR44222 lncRNA:CR44339 lncRNA:CR44498 lncRNA:CR44503 lncRNA:CR44619 lncRNA:CR44723 lncRNA:CR44810 lncRNA:CR44867 lncRNA:CR44895 lncRNA:CR44966 lncRNA:CR45168 lncRNA:CR45212
lncRNA:CR45588 lncRNA:CR45643 lncRNA:CR45650 lncRNA:CR45668 lncRNA:CR45693 lncRNA:CR45888 lncRNA:CR45906 lncRNA:CR46258 lncRNA:flam loj Lon LPCAT Lpin lqfR lute Mad magu Mal-A5 MAPk-Ak2 Mapmodulin mars mbl mdy Mec2 MED15
MED27 MED30 MED4 MED6 mei-S332 Mer MESK2 MESR3 Mettl2 MFS10 MFS18 MICU3 mir-282 mir-308 mir-4981 mir-9378 mir-966 Miro Mkk4 Mkp mlt Mnat9 MnM Mob2 mod
Moe Mon1 moody Mppe mrj Mrm2 MRP mRpL23 mRpL24 mRpL34 mRpL4 mRpL41 mRpL53 mRpS10 mRpS2 mRpS23 mrt msi msk msn Msp300 Mtap Mtch mtd mthl1
mthl5 Mtl mTor mtSSB mus301 muskelin Muted mxc Mybbp1A MYPT-75D mys Naa80 Nacalpha NaCP60E nanos NC2alpha Nct ND-24 ND-51 ND-ASHI ND-B17 ND-MWFE nebu nej Nelf-A
Nelf-E NFAT Nhe3 ninaG NK7.1 nord Nrx-1 Ns2 Nt5a Nuak Nubp2 numb Nup160 Nup37 nxf4 Oatp30B Ogg1 or orb org-1 OtopLa out P58IPK P5cr Pal1
PAN3 papi PAPLA1 par-6 Pax pbl PCNA2 Pde6 pdgy Pdp Pdrg1 pds5 Pef peng Pex11ab Pex13 Pex14 Pex16 Pfas Pgant9 Pgk Pgm1 PGRP-LB ph-d ph-p
PHDP Phf5a phr6-4 Phs Phyhd1 Pi3K21B pico Piezo PIG-F PIG-G PIG-M PIG-U pigs Pih1D1 pkaap Pkc98E Pngl PNPase PolD2 polo Polr2F Polr2H Polr3H Pomp POSH
Ppcs Ppt1 prage pre-mod(mdg4)-AB pre-mod(mdg4)-AD pre-mod(mdg4)-AE pre-mod(mdg4)-C pre-mod(mdg4)-E pre-mod(mdg4)-U pre-mod(mdg4)-V pre-mod(mdg4)-W pre-mod(mdg4)-X pre-mod(mdg4)-Y Prps prtp pths Ptpa Ptpmeg2 PTPMT1 px Pyroxd1 pyx r2d2 Rab39 Rab3GAP1
RabGGTa Rad60 Ranbp21 RanGAP RapGAP1 Ras85D RasGAP1 Rbbp5 Rbf2 Rbsn-5 rdgC Rdh1 rdx RecQ5 Reg-5 Regnase-1 Reph Reps REPTOR retm Rev1 Rgl RhoBTB RhoGAP71E RhoGAP93B
RIOK1 Ripalpha Rlb1 Rlip RluA-1 Rme-8 Rnp4F RnrS row RpL11 RpL13 RpL13A RpL14 RpL17 RpL22 RpL23 RpL23A RpL26 RpL28 RpL30 RpL31 RpL32 RpL34b RpL36 RpL37A
RpL41 RpL7 RpL8 RpLP0-like Rpn5 Rpn6 Rpp14a Rpp20 RpS15 RpS19b RpS20 RpS21 RpS23 RpS25 RpS27 RpS28b RpS29 RpS3A RpS4 Rrp6 Rs1 Rsbp15 Rtel1 Rtnl1 rumi
SAK Sans Sar1 Sarm sau scaRNA:MeU1b-A234 scaRNA:MeU5-C46 SCCRO3 SCOT sdk sds22 sea Sec61alpha Seipin Sema1a senju SerRS Sesn Setd3 Setx sff Sfmbt sgg sgll Shc
shep shot sick Sin3A Sk2 SkpA SLC5A11 SLIRP2 sloth1 sloth2 sls Slu7 slv sm SMC2 Smg5 Smyd3 Snapin snoRNA:229 snoRNA:Me18S-A469 snoRNA:Me28S-A2113 snoRNA:Me28S-A774a snoRNA:Me28S-A774b snoRNA:Me28S-A982a snoRNA:Me28S-G3255a
snoRNA:Me28S-U2134a snoRNA:Me28S-U2134b snoRNA:Or-aca5 snoRNA:Or-CD11a snoRNA:Or-CD11b snoRNA:Or-CD11c snoRNA:Psi18S-1275 snoRNA:Psi18S-1295 snoRNA:Psi28S-1232 snoRNA:Psi28S-2444 snoRNA:Psi28S-2562 snoRNA:Psi28S-2949 snoRNA:Psi28S-3327a snoRNA:U49:66Da snoRNA:U49:66Db snRNA:U6:96Ac SNRPG Snx3 Sodh2 sol Sox102F Sox14 sp3 spas Spc25
Spec2 spidey spn-A spri Sptr Sptz Sqor Src64B Srp14 Sry-delta Ssl1 SsRbeta stc sti Stt3A Stt3B sut1 SuUR svr sw swa Syx16 Syx17 Syx4 t-cup
TAF1C-like Tailor tamo Tango2 tank Tapdelta Tbcd Tcs5 tefu TfIIA-S Tina-1 Tis11 Tmem18 Tnpo-SR Tob Toll-7 Tom7 Top1 tou TppII Traf6 tral TRAM Trmt112 Trmt6
tRNA:Asp-GTC-1-4 tRNA:Gln-TTG-2-1 tRNA:His-GTG-1-2 tRNA:His-GTG-1-3 tRNA:Ile-AAT-1-9 tRNA:Met-CAT-1-1 tRNA:Met-CAT-1-2 tRNA:Tyr-GTA-1-7 tRNA:Tyr-GTA-1-8 Trp1 trsn Try29F Tsp3A Tsp42Eg Tsp42El Tsp42Eq Tsp42Er Ttc1 Ttc19 tth tty Tusp tutl twz tzn
Ubc6 Ube4B Ufc1 Ufd4 Ufsp1 Ugalt Uhg4 unc-5 Unr ush Usp12-46 Usp5 ver Vha100-2 Vha16-5 Vha36-1 Vha55 Vha68-1 Vha68-2 Vps33B Vrp1 wac Wdr24 wmd wrd
X11L Xe7 yem yin yip2 yki Ype Z600 zf30C Zfrp8

Factor: tx (taxi)
